Panel: G2P Cardiac panel
Species: Homo sapiens
Database: Gene2Phenotype (EMBL-EBI)

Genes (54):
- ABCC9 (ATP binding cassette subfamily C member 9): ABCC9-related Cantu Syndrome (definitive, monoallelic autosomal, gain of function) PMID:30089727
- ACTC1 (actin alpha cardiac muscle 1): ACTC1-related hypertrophic cardiomyopathy (definitive, monoallelic autosomal, undetermined) PMID:10330430
- ACTN2 (actinin alpha 2): ACTN2-related cardiac and skeletal myopathy (definitive, monoallelic autosomal, undetermined) PMID:17097056
- ALPK3 (alpha kinase 3): ALPK3-related hypertrophic cardiomyopathy (strong, monoallelic autosomal, undetermined) PMID:27106955; ALPK3-related hypertrophic cardiomyopathy (strong, biallelic autosomal, undetermined) PMID:27106955
- BAG3 (BAG cochaperone 3): BAG3-related dilated cardiomyopathy (definitive, monoallelic autosomal, undetermined) PMID:23518596; BAG3-related myofibrillar myopathy (definitive, monoallelic autosomal, undetermined) PMID:19085932
- CACNA1C (calcium voltage-gated channel subunit alpha1 C): CACNA1C-related Timothy syndrome (definitive, monoallelic autosomal, gain of function) PMID:28211989
- CALM1 (calmodulin 1): CALM1-related catecholaminergic polymorphic ventricular tachycardia (moderate, monoallelic autosomal, undetermined) PMID:31983240; CALM1-related long QT syndrome (definitive, monoallelic autosomal, undetermined) PMID:23388215
- CALM2 (calmodulin 2): CALM2-related catecholaminergic polymorphic ventricular tachycardia (moderate, monoallelic autosomal, undetermined) PMID:31983240; CALM2-related long QT syndrome (definitive, monoallelic autosomal, undetermined) PMID:23388215
- CALM3 (calmodulin 3): CALM3-related catecholaminergic polymorphic ventricular tachycardia (moderate, monoallelic autosomal, undetermined) PMID:31983240; CALM3-related long QT syndrome (definitive, monoallelic autosomal, undetermined) PMID:23388215
- CASQ2 (calsequestrin 2): CASQ2-related catecholaminergic polymorphic ventricular tachycardia (moderate, monoallelic autosomal, undetermined) PMID:12386154; CASQ2-related catecholaminergic polymorphic ventricular tachycardia (definitive, biallelic autosomal, undetermined) PMID:12386154
- CRYAB (crystallin alpha B): CRYAB-related alpha-related B crystallinopathy (definitive, monoallelic autosomal, dominant negative) PMID:11577372
- DES (desmin): DES-related dilated cardiomyopathy (definitive, monoallelic autosomal, undetermined) PMID:17626518; DES-related myofibrillar myopathy (definitive, monoallelic autosomal, undetermined) PMID:30681346; DES-related myofibrillar myopathy (definitive, biallelic autosomal, undetermined) PMID:30681346
- DSC2 (desmocollin 2): DSC2-related arrhythmogenic right ventricular cardiomyopathy (definitive, monoallelic autosomal, undetermined) PMID:31028357; DSC2-related arrhythmogenic right ventricular cardiomyopathy (definitive, biallelic autosomal, undetermined) PMID:31028357
- DSG2 (desmoglein 2): DSG2-related arrhythmogenic right ventricular cardiomyopathy (definitive, monoallelic autosomal, undetermined) PMID:21636032; DSG2-related arrhythmogenic right ventricular cardiomyopathy (definitive, biallelic autosomal, undetermined) PMID:21636032
- DSP (desmoplakin): DSP-related arrhythmogenic right ventricular cardiomyopathy (definitive, monoallelic autosomal, undetermined) PMID:32372669; DSP-related arrhythmogenic right ventricular cardiomyopathy (definitive, biallelic autosomal, undetermined) PMID:32372669; DSP-related dilated cardiomyopathy (definitive, monoallelic autosomal, undetermined) PMID:31983221
- FHL1 (four and a half LIM domains 1): FHL1-related Emery-Dreifuss muscular dystrophy (definitive, monoallelic X hemizygous, loss of function) PMID:18179888
- FHOD3 (formin homology 2 domain containing 3): FHOD3-related hypertrophic cardiomyopathy (definitive, monoallelic autosomal, undetermined) PMID:19706596
- FLNC (filamin C): FLNC-related dilated cardiomyopathy (definitive, monoallelic autosomal, undetermined) PMID:27206985; FLNC-related myofibrillar myopathy (definitive, monoallelic autosomal, undetermined) PMID:30681346
- FXN (frataxin): FXN-related Friedreich ataxia (definitive, biallelic autosomal, undetermined) PMID:30681346
- GAA (alpha glucosidase): GAA-related Pompe disease (definitive, biallelic autosomal, undetermined) PMID:30681346
- GLA (galactosidase alpha): GLA-related Fabry disease (definitive, monoallelic X hemizygous, loss of function) PMID:2160973
- JUP (junction plakoglobin): JUP-related Naxos disease (strong, biallelic autosomal, undetermined) PMID:10902626
- KCNE1 (potassium voltage-gated channel subfamily E regulatory subunit 1): KCNE1-related Jervell and Lange-Nielsen syndrome (strong, biallelic autosomal, undetermined) PMID:30461122
- KCNH2 (potassium voltage-gated channel subfamily H member 2): KCNH2-related short QT syndrome (definitive, monoallelic autosomal, undetermined) PMID:14676148; KCNH2-related long QT syndrome (definitive, monoallelic autosomal, undetermined) PMID:31983240
- KCNJ2 (potassium inwardly rectifying channel subfamily J member 2): KCNJ2-related short QT syndrome (moderate, monoallelic autosomal, undetermined) PMID:15761194; KCNJ2-related Andersen-related Tawil syndrome (definitive, monoallelic autosomal, undetermined) PMID:31983240
- KCNQ1 (potassium voltage-gated channel subfamily Q member 1): KCNQ1-related short QT syndrome (strong, monoallelic autosomal, undetermined) PMID:16109388; KCNQ1-related long QT syndrome (definitive, monoallelic autosomal, undetermined) PMID:31983240; KCNQ1-related long QT syndrome (definitive, biallelic autosomal, undetermined) PMID:31983240; KCNQ1-related Jervell and Lange-Nielsen syndrome (definitive, biallelic autosomal, loss of function) PMID:31983240
- LAMP2 (lysosome associated membrane protein 2): LAMP2-related Danon disease (definitive, monoallelic X heterozygous, loss of function) PMID:3087571
- LMNA (lamin A/C): LMNA-related dilated cardiomyopathy (definitive, monoallelic autosomal, undetermined) PMID:28912180
- MYBPC3 (myosin binding protein C3): MYBPC3-related hypertrophic cardiomyopathy (definitive, monoallelic autosomal, undetermined) PMID:28007147
- MYH7 (myosin heavy chain 7): MYH7-related dilated cardiomyopathy (definitive, monoallelic autosomal, undetermined) PMID:29300372; MYH7-related hypertrophic cardiomyopathy (definitive, monoallelic autosomal, undetermined) PMID:29300372
- MYL2 (myosin light chain 2): MYL2-related hypertrophic cardiomyopathy (definitive, monoallelic autosomal, undetermined) PMID:32731933
- MYL3 (myosin light chain 3): MYL3-related hypertrophic cardiomyopathy (definitive, monoallelic autosomal, undetermined) PMID:33288880
- MYO6 (myosin VI): MYO6-related nonsyndromic genetic hearing loss with left ventricular hypertrophy (moderate, monoallelic autosomal, undetermined) PMID:30681346; MYO6-related nonsyndromic genetic hearing loss with left ventricular hypertrophy (moderate, biallelic autosomal, undetermined) PMID:30681346
- PKP2 (plakophilin 2): PKP2-related arrhythmogenic right ventricular cardiomyopathy (definitive, monoallelic autosomal, undetermined) PMID:33831308
- PLN (phospholamban): PLN-related intrinsic cardiomyopathy (definitive, monoallelic autosomal, undetermined) PMID:12639993
- PRKAG2 (protein kinase AMP-activated non-catalytic subunit gamma 2): PRKAG2-related cardiomyopathy (definitive, monoallelic autosomal, undetermined) PMID:26729852
- PTPN11 (protein tyrosine phosphatase non-receptor type 11): PTPN11-related Noonan syndrome with multiple lentigines (definitive, monoallelic autosomal, undetermined) PMID:27484170; PTPN11-related Noonan syndrome (definitive, monoallelic autosomal, gain of function) PMID:12161469
- RAF1 (Raf-1 proto-oncogene, serine/threonine kinase): RAF1-related Noonan syndrome (definitive, monoallelic autosomal, gain of function) PMID:30681346
- RBM20 (RNA binding motif protein 20): RBM20-related dilated cardiomyopathy (definitive, monoallelic autosomal, undetermined) PMID:19712804
- RIT1 (Ras like without CAAX 1): RIT1-related Noonan syndrome (definitive, monoallelic autosomal, gain of function) PMID:30681346
- RYR2 (ryanodine receptor 2): RYR2-related catecholaminergic polymorphic ventricular tachycardia (definitive, monoallelic autosomal, undetermined) PMID:29453246
- SCN5A (sodium voltage-gated channel alpha subunit 5): SCN5A-related Brugada syndrome (definitive, monoallelic autosomal, undetermined) PMID:9521325; SCN5A-related long QT syndrome (definitive, monoallelic autosomal, undetermined) PMID:7889574; SCN5A-related dilated cardiomyopathy (definitive, monoallelic autosomal, undetermined) PMID:26916278
- SLC22A5 (solute carrier family 22 member 5): SLC22A5-related primary systemic carnitine deficiency (definitive, biallelic autosomal, loss of function) PMID:9916797
- SLC25A4 (solute carrier family 25 member 4): SLC25A4-related mitochondrial disease (definitive, biallelic autosomal, undetermined) PMID:30013777
- SLC4A3 (solute carrier family 4 member 3): SLC4A3-related short QT syndrome (moderate, monoallelic autosomal, undetermined) PMID:29167417
- TECRL (trans-2,3-enoyl-CoA reductase like): TECRL-related catecholaminergic polymorphic ventricular tachycardia (definitive, biallelic autosomal, undetermined) PMID:27861123
- TMEM43 (transmembrane protein 43): TMEM43-related arrhythmogenic right ventricular cardiomyopathy (definitive, monoallelic autosomal, undetermined) PMID:20301310
- TNNC1 (troponin C1, slow skeletal and cardiac type): TNNC1-related dilated cardiomyopathy (definitive, monoallelic autosomal, undetermined) PMID:1554228; TNNC1-related hypertrophic cardiomyopathy (definitive, monoallelic autosomal, undetermined) PMID:11385718
- TNNI3 (troponin I3, cardiac type): TNNI3-related hypertrophic cardiomyopathy (definitive, monoallelic autosomal, undetermined) PMID:9241277
- TNNT2 (troponin T2, cardiac type): TNNT2-related dilated cardiomyopathy (definitive, monoallelic autosomal, undetermined) PMID:27532257; TNNT2-related hypertrophic cardiomyopathy (definitive, monoallelic autosomal, undetermined) PMID:8205619
- TPM1 (tropomyosin 1): TPM1-related hypertrophic cardiomyopathy (definitive, monoallelic autosomal, undetermined) PMID:8205619
- TRDN (triadin): TRDN-related catecholaminergic polymorphic ventricular tachycardia (definitive, biallelic autosomal, undetermined) PMID:22422768; TRDN-related long QT syndrome (strong, biallelic autosomal, undetermined) PMID:31983240
- TTN (titin): TTN-related dilated cardiomyopathy (definitive, monoallelic autosomal, undetermined) PMID:9817758
- TTR (transthyretin): TTR-related hereditary transthyretin (ATTR) amyloidosis (definitive, monoallelic autosomal, undetermined) PMID:25604431
